lumenal side of membrane
Rattus norvegicus, Gene Ontology annotations

The leaflet of an organelle membrane that faces the lumen, including any protein embedded in, attached to, or peripherally associated with it.

Identifier: GO:0098576
Parent terms: is a side of membrane
Child terms with annotated genes: lumenal side of Golgi membrane (1); lumenal side of endoplasmic reticulum membrane (45); matrix side of mitochondrial inner membrane (8)
Aspect: cellular component
Evidence codes: ISO sequence orthology

Genes annotated directly (2):
- Kcnq1 (potassium voltage-gated channel subfamily Q member 1): located in, ISO
- Aqp2 (aquaporin 2): located in, ISO

Further genes annotated to more specific terms (54):
- RT1-T24-4 (RT1 class I, locus T24, gene 4)
- RT1-A3 (RT1 class I, locus A3)
- RT1-M4 (RT1 class Ib, locus M4)
- RT1-A2 (RT1 class Ia, locus A2)
- Sppl3 (signal peptide peptidase like 3)
- H2-q7-ps1 (histocompatibility 2, Q region locus 7 like, pseudogene 1)
- RT1-T24-1 (RT1 class I, locus T24, gene 1)
- RT1-M2 (RT1 class Ib, locus M2)
- RT1-M1-4 (RT1 class I, locus M1, gene 4)
- RT1-CE3 (RT1 class I, locus CE3)
- Bdh1 (3-hydroxybutyrate dehydrogenase 1)
- Nucb1 (nucleobindin 1)
- RT1-M1-2 (RT1 class I, locus M1, gene 2)
- Sppl2c (signal peptide peptidase like 2C)
- RT1-CE5 (RT1 class I, locus CE5)
- Ndufaf5 (NADH:ubiquinone oxidoreductase complex assembly factor 5)
- Dnajc19 (DnaJ heat shock protein family (Hsp40) member C19)
- Sppl2b (signal peptide peptidase-like 2B)
- RT1-M1-5 (RT1 class I, M1, gene 5)
- RT1-M3-1 (RT1 class Ib, locus M3, gene 1)
- RT1-Cl (RT1 class Ib, locus Cl)
- RT1-CE12 (RT1 class I, locus CE12)
- RT1-CE4 (RT1 class I, locus CE4)
- RT1-CE14 (RT1 class I, locus CE14)
- Noa1 (nitric oxide associated 1)
- RT1-T24-3 (RT1 class I, locus T24, gene 3)
- RT1-S2 (RT1 class Ib, locus S2)
- RT1-CE10 (RT1 class I, locus CE10)
- RT1-CE15 (RT1 class I, locus CE15)
- RT1-CE11 (RT1 class I, locus CE11)
- H2-m10.6l (histocompatibility 2, M region locus 10.6 like)
- RT1-A (RT1 class I, locus A)
- RT1-N2 (RT1 class Ib, locus N2)
- RT1-N3 (RT1 class Ib, locus N3)
- Pam16 (presequence translocase associated motor 16)
- RT1-CE2 (RT1 class I, locus CE2)
- RT1-L3 (RT1 class Ib, locus L3)
- RT1-N1 (RT1 class Ib, locus N1)
- RT1-O1 (RT1 class Ib, locus O1)
- RT1-T18 (RT1 class Ib, locus T18)
- RT1-M5 (RT1 class Ib, locus M5)
- RT1-M6-1 (RT1 class I, locus M6, gene 1)
- Coa8 (cytochrome c oxidase assembly factor 8)
- RT1-CE13 (RT1 class I, locus CE13)
- RT1-CE16 (RT1 class I, locus CE16)
- RT1-CE1 (RT1 class I, locus1)
- RT1-O1l1 (RT1 class Ib, locus O1 like 1)
- RT1-S3 (RT1 class Ib, locus S3)
- RT1-M6-2 (RT1 class I, locus M6, gene 2)
- Dmd (dystrophin)
- Hm13 (histocompatibility minor 13)
- Ambp (alpha-1-microglobulin/bikunin precursor)
- Sppl2a (signal peptide peptidase-like 2A)
- RT1-A1 (RT1 class Ia, locus A1)
